Organism: Rattus norvegicus
Source: Rat Genome Database, Mammalian Phenotype annotations

Genes whose perturbation gives this phenotype (2):
- Slc6a4 (solute carrier family 6 member 4): PMID:18581099
- Scn9a (sodium voltage-gated channel alpha subunit 9): PMID:31550995

Phenotype: decreased susceptibility to induced hypothermia
smaller than expected drop in body temperature in response to treatment (cold-exposure, dietary restriction, ethanol treatment, etc..) designed to induce hypothermia
Identifier: MP:0020523
Synonyms: resistance to induced hypothermia
Parent terms: is a abnormal adaptive thermogenesis
